Organism: Mus musculus
Source: singleCellBase
Tissue: Multiple tissues

Markers, PMID 32059779 (3):
Hba-a1 Hbaa2 Hbb-bs

Cell type: Red cells, Multiple tissues
Subtypes: Red blood cells
Papers: Single-Cell Transcriptome Atlas of Murine Endothelial cellss
